Organism: Homo sapiens
Source: miEAA, NPInter mature

microRNAs (76):
- hsa-miR-1226-3p
- hsa-miR-126-3p
- hsa-miR-1285-3p
- hsa-miR-139-3p
- hsa-miR-142-3p
- hsa-miR-154-3p
- hsa-miR-15a-3p
- hsa-miR-15b-5p
- hsa-miR-182-3p
- hsa-miR-199a-5p
- hsa-miR-199b-5p
- hsa-miR-200b-3p
- hsa-miR-200c-3p
- hsa-miR-21-3p
- hsa-miR-2113
- hsa-miR-27a-3p
- hsa-miR-298
- hsa-miR-29a-3p
- hsa-miR-29b-2-5p
- hsa-miR-29c-3p
- hsa-miR-3118
- hsa-miR-3119
- hsa-miR-3128
- hsa-miR-3129-5p
- hsa-miR-3138
- hsa-miR-3140-3p
- hsa-miR-3152-3p
- hsa-miR-3156-5p
- hsa-miR-3163
- hsa-miR-3188
- hsa-miR-323a-3p
- hsa-miR-323b-3p
- hsa-miR-324-3p
- hsa-miR-338-3p
- hsa-miR-33a-3p
- hsa-miR-345-5p
- hsa-miR-369-3p
- hsa-miR-409-3p
- hsa-miR-410-3p
- hsa-miR-4282
- hsa-miR-429
- hsa-miR-4290
- hsa-miR-452-3p
- hsa-miR-466
- hsa-miR-4676-3p
- hsa-miR-487a-3p
- hsa-miR-493-3p
- hsa-miR-497-3p
- hsa-miR-515-3p
- hsa-miR-519e-3p
- hsa-miR-548b-3p
- hsa-miR-548c-3p
- hsa-miR-548d-3p
- hsa-miR-548h-5p
- hsa-miR-548i
- hsa-miR-548j-5p
- hsa-miR-548k
- hsa-miR-548l
- hsa-miR-548n
- hsa-miR-581
- hsa-miR-582-3p
- hsa-miR-592
- hsa-miR-599
- hsa-miR-612
- hsa-miR-634
- hsa-miR-641
- hsa-miR-645
- hsa-miR-655-3p
- hsa-miR-718
- hsa-miR-758-3p
- hsa-miR-802
- hsa-miR-888-3p
- hsa-miR-892c-3p
- hsa-miR-93-3p
- hsa-miR-935
- hsa-miR-944

microRNA set: NUP160
